GO term: positive regulation of nucleotide-binding oligomerization domain containing 2 signaling pathway
Species: Rattus norvegicus
Database: Gene Ontology annotations
Description: Any process that activates or increases the frequency, rate, or extent of the nucleotide-binding oligomerization domain containing 2 (NOD2) pathway.
Identifier: GO:0070434
Synonyms: positive regulation of NOD2 signaling pathway; positive regulation of nucleotide-binding oligomerization domain containing 2 signalling pathway
Parent terms: is a positive regulation of nucleotide-binding domain, leucine rich repeat containing receptor signaling pathway; is a regulation of nucleotide-binding oligomerization domain containing 2 signaling pathway
Regulates: positively regulates nucleotide-binding oligomerization domain containing 2 signaling pathway
Aspect: biological process
Evidence codes: IEA electronic annotation; ISO sequence orthology; ISS sequence or structural similarity

Genes annotated directly (7):
- Hspa1a (heat shock protein family A (Hsp70) member 1A): involved in, ISO
- Hspa1b (heat shock protein family A (Hsp70) member 1B): involved in, ISO
- Nagk (N-acetylglucosamine kinase): involved in, ISS; IEA; ISO
- Peli3 (pellino E3 ubiquitin protein ligase family member 3): acts upstream of or within, ISO
- Slc15a3 (solute carrier family 15 member 3): involved in, ISS; IEA; ISO
- Slc15a4 (solute carrier family 15 member 4): involved in, ISS; ISO
- Tlr4 (toll-like receptor 4): acts upstream of or within, ISO
